# Neoplasms (part 2 of 3)

Organism: Homo sapiens
Source: Harmonizome dataset CTD Gene-Disease Associations
Set type: disease
Association: gene-disease associations by manual literature curation
Measurement: association by literature curation

Genes, continued:
TMTC2, CLYBL, CD58, THNSL2, SEL1L, PDGFRL, AP1S2, ICAM2, CD3G, MYO1D, NMU, CDK16, RPLP1, RBPJ, STAU2, SAP18, RPS14, FAIM, IL15, DECR1, NID2, TMEM37, VAV3, TSKU, PDCD5,
APRT, EIF2S2, MANF, NPR1, ARHGEF7, PCOLCE, NKX3-1, PIK3CG, CYC1, IGFALS, PTGIS, ESRRA, MITF, RPS19, ATF6B, SECISBP2L, FAM117A, CORIN, ACAT1, SPATA2L, WNT1, HLA-G, REC8, ASH1L, PNMT,
MYCL, GMPPA, CDC73, CCT4, TIMM10, CELA2A, WNT2, RASA3, WIF1, RBM24, WNT7A, CCAR1, ARHGAP22, CYP46A1, MMP16, CKAP2L, CORO2A, CELF1, BNIP2, MBD2, DEDD2, MT-CYB, SEPHS1, PARVA, NBL1,
PFN2, SLC6A13, SLC13A2, FRZB, FBXO30, MMD, SVIL, STX3, TACSTD2, PPP2R2B, BCLAF1, MAP1B, NCOR2, NOP2, PGLYRP2, GABRG2, GABRA1, ORM2, NPR3, TNS1, SLC16A6, ITGA7, PLA2G6, LRP8, HDAC4,
CAVIN3, RAPGEF4, RAD23A, CCS, HSDL2, MYBBP1A, PSMD6, REV3L, KPNA4, GALNT3, TLN2, ITIH1, DIO2, RNF4, SHISA2, DRAM1, GCAT, THPO, ZMYND8, SRPRA, CLOCK, PAPOLA, SLC17A2, ABI2, RASGRP2,
CEBPZ, CHAC2, LACTB, UBE2S, RO60, PRMT7, SPSB4, LRRC8D, RYR3, FAM43A, BBS2, ARID4A, CABYR, SH3BP2, BCAM, PLA2G7, NOLC1, PLA2G2D, MIR34B, GAL3ST1, FAM120B, SBNO2, CNTFR, ALDH3B1, GARS1,
PMEPA1, FSCN1, E2F7, RPS3, MRPS18B, TOMM40, CDCA7L, EXOSC8, MAPK8IP1, FXYD1, FNBP1L, HMGN1, CSNK1E, AIFM2, E2F5, LTBP4, CNTN1, FRMD4B, MSR1, PRIM1, GATA2, NR3C2, CYP51A1, CKMT2, DVL3,
OLFML1, GLRX2, PEG10, GNG4, TRRAP, RAB3IL1, ELL3, ORAI1, CYP2U1, ELMO1, CCDC88A, DEPDC7, RANBP2, TNNC2, BLCAP, ACSS2, TGFB1I1, GNA13, FADS3, STEAP4, NRXN1, RPS3A, LRG1, PPP2CB, DUSP8,
STAT4, ATRX, DMD, FABP2, APCS, MIR378A, LPCAT1, CDC42EP3, BEX3, IBSP, AARS1, EFHD2, CHN2, IER5L, BAG2, HLA-C, COMTD1, LPP, PRDM2, MPZ, PARP14, G2E3, PLPP2, TIMM17A, RHOBTB3,
TAF9B, RETN, DBI, NPC1, PCSK6, PDHB, HSD17B12, MAP4K4, TSHR, TPM2, CORO1A, CMBL, SLC15A1, UQCRC1, GZMB, POU2F1, USP16, TSR1, MIR15B, DDX4, CBR4, ABI3BP, SAV1, LUC7L2, FBXL7,
TRHDE, ZIC2, PVR, GNAI2, PTPRC, BDKRB1, NACC2, BEX1, TSPAN13, FASTK, OTUD7B, S100A14, BAG6, HLA-E, LAT2, PLAAT4, AMPD2, AXIN1, EYA4, CCDC86, SPR, UBE2A, NOD1, UNC13B, NETO2,
TRIP12, MGLL, DOK4, ADAM10, CPN1, MAP7, MAP3K12, GALK1, DACT2, IL13RA2, KIF4A, MGAT2, NRGN, LGALS7, PPP1R2, SLC20A2, PCLAF, OSBPL1A, UGT2A1, RAD18, RGS1, CDCA7, ELL2, ETFB, CACNA1G,
CD69, SERPINF1, PSMC5, TALDO1, NEFM, PHB1, SOD3, TNNT2, HTATIP2, MECP2, IL3, IL7R, NRP2, UBB, RPLP0, LIPG, NPPA, MARCO, SLC25A30, EPHA1, PARD3, CALCRL, MYOD1, KRT13, CTNND1,
PIAS1, STEAP1, ABCA5, TSHZ1, DNAJB11, ADRM1, UCK2, FRMD4A, YPEL5, DLGAP4, UBA5, NRIP3, BUB3, SKI, DCAF8, AKTIP, FOXO4, TOR1A, ECHDC1, CXCL6, SH3BGRL3, RALGAPA1, PEX13, USF2, CYP2A13,
ATP6V0E2, PEX3, MBD4, AMHR2, DEPDC1, ATF7IP, HAND2, PWP2, RSF1, MIR15A, CCDC28B, KCNJ10, IGDCC4, WNT9A, PROM2, TUB, RBM34, ING4, ONECUT2, ACKR2, VOPP1, CAPN15, HNRNPLL, TRIM31, SLC25A20,
UCP3, PTMA, LIPE, FMO3, ITGAX, MRAS, SCT, CHAF1B, RRAS2, KCNJ8, CCL1, APLN, KLK1, SMARCA4, LSP1, BMPR2, NTS, EAF2, ERCC6, ITGB8, CPD, PLP1, CTNNAL1, GPR137B, ATXN1,
GJA4, SMOC2, TARS1, PAK3, HEBP2, EHHADH, TMC5, PSMD13, DYNLL2, KPNA1, WNT2B, RUFY3, MPP7, SLC39A11, LONRF3, SBNO1, SNRPA1, TNK2, SEPTIN9, TRIAP1, LDHD, QPRT, ISOC1, HNF1B, CARMIL1,
PLEKHA2, SNU13, MIR122, PLN, PDE4D, HSD3B2, CD247, MRPL15, GNPNAT1, LIMD2, PARP12, NSMF, QTRT1, RBM19, TSSC4, ANKHD1, CCNT1, TMEM41B, DOK1, MIR663A, CADPS2, SHANK2, COX6A1, CUX1, HHIP,
TMEM158, ASCL1, DBT, TPR, ATP1A3, LGALS2, TAF1D, VAMP8, PDLIM2, MPEG1, ATP6V1B2, MEX3B, MYH11, SRPX, ARAF, THBS4, CXCL13, MAP3K14, IFNB1, RXRG, PTGER4, NCOA1, ENTPD5, SERPIND1, CAST,
LOXL1, CNN3, VTN, PAK1, PTN, DDAH1, ACOT2, PLPBP, INPP4B, SPATA7, CLIC5, CMTM6, BMP2K, SCN3B, RNF145, PFKFB2, SETD5, WAS, MUM1, UPP2, CEP57, UBE2K, CORO1C, CCT8, AFAP1,
PHB2, GFOD1, HYAL1, EHD2, BTC, MADD, ZCCHC2, RNF14, MBNL3, FAABTP, RERG, APOBEC1, PPM1G, SPATA20, ELOVL7, N4BP2L1, AADAT, ITSN1, CD53, SYN2, DHX9, B4GALT1, SLC51B, BIN3, AGPAT3,
PPP1R3B, MYL2, PMEL, UBE2H, LBH, LRRC58, MERTK, MAP1LC3A, TLR1, CEACAM5, PHIP, FLNA, PRKACA, PTGER1, GHRL, NAT8, KYAT3, FOXF2, KIFC2, PPP1R14C, ISLR, DYNC2LI1, LAPTM4B, PAQR8, IGSF11,
FGF6, RASSF7, USP53, SUSD4, ATP11C, GRHL3, DESI2, CRYBG1, LYAR, GPC4, AUTS2, UAP1, PPP5C, MYL7, PFDN5, RHPN2, CA8, CHTF18, TMEM176B, COBL, PLEKHO1, ACP2, FRK, FMOD, FECH,
SLC4A4, MAFK, CROT, GABBR2, PLA2G12A, UBE2D2, SLC38A4, DDX21, SLC16A7, CRY1, ACOT7, KCND2, UGT1A8, GDNF, ITGB4, ADCYAP1, NSDHL, NFYB, PDGFC, GLB1, NOP56, RABGAP1L, CD274, ENPP3, NTRK3,
SMARCA2, RPL17, L1CAM, ELOVL3, RRS1, ETFDH, SCHIP1, MPC1, PBLD, PRTN3, RNASET2, ERCC3, ACVR1, MACROH2A1, CDO1, DLG5, PURA, NBR1, PXDN, KIF14, NFE2, NKD1, SURF4, ETV6, RASSF2,
SLC44A4, SLC16A2, MATK, IFNAR2, NELL2, FNTA, ACP1, LPIN1, GTF2H2, FAHD1, POLR3B, TP53BP2, LPAR6, CEP70, USP32, MMACHC, HNRNPH2, HOXB9, MICB, PLA2G15, NDUFB7, TP53INP2, PRSS35, PPP2R3A, CLPTM1,
TXNDC9, SRPX2, E2F6, SEMA3E, CSN2, TRAPPC9, ZNF385B, DOLPP1, USP45, SLC22A2, GLO1, CCN5, POLD1, SLC22A1, SELENOI, FAM3D, MUC5AC, MAFB, F7, CDH17, LTA4H, ANP32E, CSF2RB, GULP1, CRELD2,
UBE2B, KLKB1, OXCT1, RPS6KA2, PSIP1, CDH5, PTPRO, IRF6, BLNK, PNPLA3, RCAN2, AGTR1, CSNK1A1, IDH3A, CXCL11, ZFHX4, RAB27A, SLC38A1, MXD3, DNAJB2, CAPZB, PDE10A, CREB5, TENM3, PBX2,
TUSC3, RUVBL1, LZTFL1, ATP1B2, EML4, PEMT, MUTYH, SIX1, COX7A2, LTBP2, GRHPR, USP3, PHF20L1, SYP, SLC9A1, FANCA, USP14, BBOX1, ADAM8, GAB1, SCPEP1, RBM39, SLC5A6, KLF15, SPARCL1,
NFATC3, PPP1CA, NCAPD2, IQGAP2, PPP1R13B, LSM4, DYNLT3, ZFTRAF1, APBA3, FZD9, ATL1, TMX4, MFNG, NSG1, TXNDC16, ANKH, TTPAL, FBXO3, GAK, NARF, LRP11, NAAA, S1PR5, STK25, STK24,
STYX, UBE2E2, SKIC8, PNLIPRP1, SUGT1, SLC22A3, KCNN4, SLC27A2, ADRB1, CDC37, CHST15, PTPN22, SPRED1, SH3GLB1, MAPK4, ZBP1, MALT1, KRT4, PAIP1, CCDC80, RETREG1, PIPOX, TNFSF13, SRI, PALM2AKAP2,
RBBP7, RAB11A, CLIP4, SCAMP1, BCL2L15, SLC4A8, WNT7B, DAZL, NEUROG1, RAB7A, LGALSL, PCBP3, SPIB, NRF1, CLIC1, PAPPA, RIOK3, PLAAT3, SGO1, RPL27A, NINJ1, FGL2, IMPA2, ABCC9, TRAP1,
CPS1, ACOT1, BEX4, EPB41L3, ATP10D, CTSA, HCFC1R1, DNAJC15, OTUB2, ERO1B, RAP1B, PLEKHH1, GREM2, IRX1, MDN1, RBP2, API5, LGI1, C1GALT1C1, MIR146A, CEP68, BLMH, TLE2, CNMD, PAN2,
NOX1, CLIC4, PTPN12, SEC61A1, LGMN, LHX2, EPHA4, SPRED2, RAB5A, KIF3A, CXCR1, HDAC5, ARHGAP26, ROR1, TRIM28, GALNT10, SDHC, KHK, UPF3B, NR2F6, ANKRD11, SERPINF2, BACH2, ELK3, FDX1,
NF1, NDST1, PGAM2, RNF13, TRIO, GRB7, ATP2B2, GPSM2, BAZ1A, HAO1, UPK1A, KMT5C, CNFN, MLANA, HCP5, SLC22A6, MTR, TP63, PECR, PPIB, HNRNPK, RPA2, GREM1, RAB14, ZEB2,
SLC46A1, CTSV, TPPP3, STIM2, TAC4, EIF4E3, NOP58, ZNF165, TMC6, TIMM8A, FGD5, PAPLN, TMEM144, RAB11FIP2, GTF2E2, PROZ, APOBEC3C, PTPN13, SKA1, RAP1GAP, CSF2RA, NHERF2, PIK3C2A, EFEMP2, KLHL21,
FARSB, EPHB2, LGR5, TDRD7, SLC23A1, EHD1, SCG5, ENAH, RBM14, TBX21, FNTB, AGL, ARHGAP5, LACTB2, BCKDHA, CDV3, ZCCHC24, ADCY1, TMEM33, AMN, CDCA4, ATP6V0A2, FBXO31, LAD1, LRATD2,
MYL12A, CD84, CIB2, MAP4K1, MANBA, LHX6, STEAP2, DENND5A, TTL, SART1, NANOS1, SPOCK1, REG3G, BICD2, C2CD2, ABHD12, ARHGAP10, RSU1, UGT2B7, SYNE1, CH25H, ACAA1, GK, CCL8, TBL1XR1,
SLCO4A1, THRB, AVPR1A, LNPEP, PIMREG, RSRC2, RPS24, ARL4A, EBF1, SULT2B1, PSMA3, DDX6, PUS1, ITPKA, CD81, PMS1, PLA2G1B, PITX2, ANK1, SYNGR1, TNFRSF8, GOSR2, MATR3, DCBLD2, AKAP13,
ELF1, PTPRN, DEFB1, PLEKHA6, RAB3B, GPX7, MYO5B, FAM13A, SMPD1, CRISPLD2, NPY1R, HPN, CCNC, RPS6KA5, MBNL2, SLC25A1, NEDD4, MCCC1, GSTZ1, LYPD1, PLCD3, PLCL1, MXRA7, TDP1, AP3M2,
IRAG2, TCEA2, HSF2, BAG5, ARHGEF6, ATP6V1C2, TERF2, SLC43A3, ZNF354A, SNRNP25, CA9, VRK1, UBE2V2, ATE1, GRHL1, KBTBD11, FEZ2, PTPRU, GNPDA1, NUCB1, DYSF, DDIAS, NADK, EIF4H, TGIF2,
MT4, ERGIC3, NLE1, SCUBE2, EDF1, EVA1B, FCF1, NDFIP2, TTYH2, MIR93, TBC1D2B, CYBRD1, KAT5, COA7, PTGR3, ANXA10, MAPKAP1, ZBTB22, HS2ST1, SHPRH, BTBD3, TACR1, GDPD3, ENTPD1, PSMD8,
HDAC6, ARHGEF2, CENPM, TUBG1, CHD2, NDUFA3, FBXO9, MT-ATP6, CPNE8, ADAMTS9, RIT1, TUFM, NRN1, AASS, COX8A, PCCA, TSPAN7, SELENOM, CGA, DCAF4, GCOM1, PRAP1, EVPL, SLC6A4, MON1B,
EDARADD, ACTN1, SERINC3, CSAD, SHMT2, FLCN, SGMS1, HRK, IVD, KCNJ2, ENPEP, NR1H2, PPP2R1A, CCNL1, SUCLG1, ADORA2A, GCG, ITGAE, SIPA1L2, MPC2, BCL2L14, IGSF9, MRPL13, PCBP4, RAB5B,
HCLS1, ITM2C, FIS1, AP3M1, TTLL12, BRD3, SPTBN2, LIG4, SH3YL1, POLK, SLC25A24, CD3E, BMP6, TTC39C, BABAM2, RAB15, MIR200B, BBS9, ARID4B, TRMT1, HCFC1, SMC6, KIFAP3, GPCPD1, STMN2,
FKBP3, PANK3, IL1RAP, INCENP, PRKAR2A, ITGA2B, PDE2A, BDH2, CYP2J2, EIF3C, NEUROD1, POLQ, RPL32, NDUFA5, TNNI2, KALRN, RPS15A, KLF12, ATP6AP2, PRKCQ, C1QC, DRD1, ERP29, ARTN, MAB21L2,
ADAM2, MTREX, PGS1, AKIRIN1, METTL27, SH2D3C, CD8B, THEM4, PTPN9, PIF1, LOXL4, MAST4, ADH6, MED21, CYB5R2, PPP1R16B, PIM2, TMPRSS6, TMOD4, KCNN2, AMACR, PRDX5, MSN, KPNB1, H2AC6,
RYR1, SLC25A10, PGRMC1, VDAC2, MKNK1, PNN, KIF18A, RALA, DDAH2, CSNK2B, CTPS1, GNAO1, INA, SIRT2, TNFSF12, GNL3, LHFPL6, COX7B, S1PR3, STIL, PNPLA8, ATG7, ART4, CPA2, TMED3,
KLF3, GNA11, PADI2, NELFE, TPH1, IL18R1, HJV, NKTR, MAGED1, COXFA4, ARSA, SLC30A5, NUAK1, SRSF7, TCP11L2, GUCY1A1, PHLDB2, ST3GAL2, LAP3, RASD1, DUSP9, SLC18A2, CALM3, HMBS, SIRPA,
PRKACB, LCP1, PYGM, ADH7, GNRHR, TES, FOXQ1, SC5D, PGAM1, COX4I1, SDK1, MED18, SSPOP, SPRR2D, BRIX1, TDG, SORBS2, ACTN4, PDPN, COX6C, GRK3, NEK6, CD82, PGM3, PFN1,
KIF1A, FLOT1, CENPK, TEF, NDRG4, IRF3, PSME4, ITPR2, HIVEP2, RAB30, LPIN2, GCNT1, SLN, KIFC3, IGSF6, KLK8, CD5L, RPL4, MECOM, CLPX, TAF9, UCHL5, RDH10, STRBP, NRXN3,
EIF1AX, HIPK1, EEF1E1, ERMP1, SRSF6, HDHD3, ATP9A, ARF3, OXR1, CCR1, C9, GPHN, GOLM1, UNKL, CHCHD2, MIR214, TMEM204, KLHL9, TBPL1, FGF16, MIR27B, P3H2, XPO5, OGFOD1, EMC9,
MYO9A, ZBTB24, CDK10, TNS4, SDF4, OSBPL7, EIF2B2, WBP1L, SMC5, PNLIPRP2, USP4, CPEB2, OIP5, RHBG, F13A1, PSEN2, ARID5B, PPRC1, GMFB, CHGA, ADAMTS5, PSMA6, RNPEP, CCR4, RPL22,
TXNL1, SLC34A2, UMPS, EIF2AK2, SPRY2, SULT1B1, ADSS2, ANAPC5, NECTIN1, THYN1, ADSS1, SGPL1, KLHL7, SMAD9, PRPF8, RPRM, BAG4, PPFIBP2, REEP3, ATP6V1C1, SBK1, STAG1, SLC43A1, LARP6, UBA7,
LFNG, GFI1, MOCS1, HECA, SCARA5, NDUFS2, WASL, TMEM43, YPEL1, CD2AP, VNN1, ACSL4, CIDEC, GRM1, PHEX, KCNA5, AEN, UBA52, SSR1, TSLP, GNA12, CCNH, RIGI, SGK2, MARCKSL1,
TYRP1, LMAN1, CCR6, SUCLG2, GPC6, NADK2, TSPYL4, ETFRF1, POLR3G, URI1, HOOK1, S100A16, MIR34C, CERS4, AKIRIN2, DHPS, NIPSNAP2, GABPB2, UBIAD1, FILIP1, AP3S1, RASIP1, SLC44A2, CPB1, RAB25,
HECTD2, BLK, IFNAR1, PKP3, TRIM11, CLTRN, LCMT2, EPM2AIP1, ZBTB17, GSE1, RASAL1, NOB1, GGTA1P, MIR379, UPK2, WNT9B, HTR2C, CASQ1, DHDDS, PDCD2L, MIR141, NAGPA, GPSM3, MARVELD3, FOXI1,
ZNF608, EFEMP1, GAD2, ATP1A2, HLA-DQB1, IFT88, UBE2J1, ABI1, SSRP1, DAAM1, HLA-DQA1, MUC4, PRMT2, EWSR1, PTGES2, TRERF1, MANEA, MCTP1, SLC27A3, MT1L, SAR1A, EPSTI1, CD37, CENPH, RBM33,
NOVA1, DNASE1, CD2BP2, SLC39A7, MYCBP, SNRPA, RRAGD, PTPRS, BBS4, TBL1X, CCNT2, SOCS5, COL13A1, TSPAN5, HR, NEBL, STX1A, SUOX, SLC6A2, JPT1, PSMB7, SH3KBP1, SMO, UBE2N, DDT,
CDH3, SACS, RECQL4, GATA1, YWHAG, RBM3, ADK, NT5E, SGSM3, MPHOSPH9, SPATA18, RASA2, B4GALNT1, MUC13, SUCNR1, LRATD1, TRIM26, LCP2, TP53TG1, RRP12, TRAF3IP2, TUBB1, SAP30L, RCHY1, RCBTB1,
DPAGT1, SOX3, IL15RA, SUMO2, CDC42BPB, AIMP2, PELI2, PHF19, PI4KB, RNASEH2A, CST6, SYN1, NOG, DMAC2L, FZD4, SDCBP, SLCO3A1, SRSF3, COX7C, RPS15, SNRPD1, TCEA3, RNF19B, ATP5ME, TRIM22,
RHBDF2, PIN1, GPRC5B, NPR2, RPL37, CNDP2, B3GNT2, CPB2, WSB2, EIF4G3, RFTN1, PNISR, DSG2, LMO4, NECTIN2, TREM2, MED13L, FLG, SUB1, MFSD2A, SMARCA5, TBC1D8, NDUFV1, SATB2, FOXP1,
TBXAS1, CGB3, ITGAL, VMP1, HNRNPA3, SEC14L3, HCK, TLCD5, HOXD8, ADAM9, ERICH1, PRR5L, MMUT, WDR54, TRPV6, TM4SF5, H2AC11, FHIP2A, IDO1, SEMA3G, PCSK9, AOC1, CCR7, ADRA1B, SHBG,
NR1H4, ALPP, TMEM163, SLC17A1, EOMES, IFI35, CNBP, SH3BGRL, TROAP, DARS1, PLCG2, HLTF, PTPRZ1, PPP2R1B, CSPG4, RPIA, CSF3R, TNRC6A, ABCD2, CLN8, RASGRF1, TIMM8B, MNS1, RBM5, RNF43,
ATG12, FOXA3, PARP2, FOXD1, MLLT3, RPS16, CDK9, SSBP1, TOX3, PCCB, AP1G1, SPRY1, SATB1, HOXA11, CDADC1, POU4F2, WDR19, IGSF8, RNF125, CERK, UPF1, BCOR, CBX2, COMMD10, NOP53,
ACVR2A, REEP1, SPTLC3, HACD4, MRPL20, MCOLN1, MIR20B, RAB2A, SUSD3, FMN2, TMEM63A, SNTB1, TPST2, HOMER3, SYBU, PRELP, MNT, INPPL1, LIPH, ARFGAP2, NEK1, CADPS, MTMR6, PRR13, GABARAPL2,
FASTKD2, RAB38, BCAN, BNC2, ALDH7A1, LIN7A, PRIM2, GART, PRF1, LAMP3, RPL31, CBLB, SNHG15, SHD, MFAP3, HPX, SLC6A9, HHEX, HTR3A, NMI, OSM, ITM2B, PCP4, BCL6B, DPT,
PRP4K, CTNND2, DLG4, AHSA1, GRIK2, RCN2, ST8SIA4, GMPPB, TACC2, NCF4, SLC26A1, SCG2, EIF2B4, MICAL2, SEMA3B, SEPTIN11, GPM6B, SEC63, RPS27, RPL7, IFIH1, ASL, ENG, SFXN1, PON3,
UGT1A4, DTL, UQCRC2, GZMA, HNRNPDL, ST7, PGPEP1, PRUNE2, SMIM14, MAP3K20, HDAC8, CTNNA2, PMM2, CLIC6, STAB2, MRM3, PRUNE1, RAD1, LONP2, POLI, DKK2, ZFX, EXOC3, GOLIM4, FERMT1,
SPP2, NDUFA9, MARCHF2, FRMD8, WTAP, SLC35G1, CETN2, OAS3, CDC37L1, ECI2, CEMIP2, OPCML, ANKRD28, PPM1H, MLX, HS6ST1, KRT6B, TIGD2, MIR10A, POLDIP2, NPAS1, TAFA5, XPNPEP3, IRS4, MYT1L,
BOC, TRNP1, USP6NL, CHCHD7, VTI1B, CAMTA2, RASL12, FUT9, EIF3J, STN1, THSD4, SPNS2, PTGER2, PPARGC1B, LRRC8B, GAST, CBL, EPS8, ADCY9, RGS9, VAV2, PPID, SRSF10, RAD54B, NUP155,
APBB2, NIPBL, TMED5, TMED9, LRPAP1, TBK1, ABHD3, MST1, FGF12, SMTN, NPTX2, MYO10, TBC1D4, FOXJ1, SEC24D, SMURF2, MAGED2, COQ10B, GPATCH4, CYP4F2, GTF2I, ADD1, CLDN11, HAT1, UGT1A10,
OPRM1, PRKAR2B, STK11, EIF3B, SCN5A, NNT, CARS1, CDK7, OSR1, RICTOR, KLF1, MORC3, SMYD2, AMFR, IMPDH1, EXOSC9, CSPP1, ATP6V0B, MMP17, GTF2A1, POPDC2, NRG4, PXK, IL23A, CAND1,
MRPL23, HLA-DRB5, PKN2, ELK4, SHISA5, PNRC2, NT5C2, MED14, PPTC7, PID1, CTHRC1, H2AC18, PTPRM, SERTAD4, PIK3AP1, THOC2, TRIP10, PRG4, HUS1, FKBP8, OPA1, MSMB, COL14A1, UOX, CDK2AP2,
INPP1, LRP4, P2RX2, CTCF, ABTB2, GLRX3, GRK6, AMIGO2, CYP2R1, CPM, COL5A3, CLEC2D, POLR1B, NDUFB2, GFPT1, KCNJ5, PTER, FURIN, ABHD14B, MAGI1, SULT1E1, SLC1A1, RIPPLY3, PLA1A, HSD17B6,
MT1H, CMSS1, RNF39, RNF5, ORAI3, LASP1, RAB17, CDX4, MIR203A, PABPC1, PRPF38A, NPVF, TRAPPC6A, CHMP5, LRRC28, CYFIP1, PLAC9, KLHDC8A, TRAPPC4, FZD10, ABTB1, CTNNBIP1, ENDOU, MBOAT7, PURG,
SMAGP, TESK2, ESF1, CDC23, MSL1, OSBPL11, METTL21A, BSN, TSEN15, MED11, ATXN7L2, SCMH1, SLC25A17, MIR375, RPL7L1, TRIM39, TBC1D24, PTPDC1, HSPA6, MIR342, MIR494, ZNF32, HMG20B, MIR574, PEDS1,
PLEKHJ1, AP4S1, KHNYN, RIN2, SLC31A2, CSRNP1, LPXN, KDM5B, RAPH1, BCAT2, SFXN2, NME7, AKT3, JAG2, TGOLN2, MAL2, FLT3, TOLLIP, RTKN, SLC9A3, RAB32, APOBEC3B, DPP3, CNR1, COL11A1,
SPATA13, SLC35F2, TPD52L2, PPA1, ZFP91, APBB1IP, CBX6, DVL2, MCM8, NANS, TAF7, RAB8A, ACAD11, CHRM2, CLCA2, IGF2BP2, RHOJ, MEIG1, HOXB6, MAS1, KDM5A, GYS1, MLF1, CHD1, PRPF40A,
LRPPRC, NINJ2, DET1, RBM15, CD5, HLCS, ZDHHC14, DMTF1, PDZK1IP1, IL27RA, CLDN23, SPAG4, NDN, RPL26, MYH3, YPEL3, INHA, ANKRD37, ETV5, CAD, TREX1, MBL2, GABRB3, AMPD3, SMAD4,
CRAT, CHRNA7, TAP2, CTSE, DLX5, PPIC, EXT1, HS3ST1, CPOX, GALNT1, CENPN, H2BC4, SLC39A6, HEXA, PRKAB2, HES5, HGD, CXXC5, NCALD, KLF11, SNRK, USP1, AZIN1, CCT5, SERPINC1,
MGA, DPH2, CEP128, TRMU, DSC3, TMBIM4, GTF3C4, TMEM62, POU1F1, EDA2R, MRPL40, TSPAN31, NAP1L4, OMA1, TSN, HOXB4, SNAI3, SLC37A2, CEP152, AOPEP, PLEKHG2, RALGPS1, THUMPD1, LRFN3, ULBP2,
DENND3, ARPC3, JADE2, CC2D1B, MIR99A, PTCH2, COBLL1, SORBS3, GHITM, PGLS, EHMT1, SDCCAG8, DEXI, TEAD1, FGFR1OP2, NEDD8, RBCK1, NODAL, CNKSR3, FNDC5, GDPD1, SLC24A3, PUS3, CELSR3, PFAS,
CD22, RRP1B, AGFG1, MFAP3L, NEB, MCOLN2, RTN4IP1, IARS1, ANKRD17, PDZD2, STRIP2, AIG1, TRIM14, PLIN5, SAC3D1, CMTM7, GAPDHS, SH3PXD2A, UGT2B28, HACD1, TBC1D1, FMO4, HYOU1, LXN, PRODH,
LAMB2, NCOA7, CRHR2, SERINC2, DNAJC12, PRDM1, PMVK, PTGER3, ST14, CD93, PCP4L1, SRPK2, TPP2, SLC2A9, PEA15, SFTPC, INKA2, S100A7, BIRC7, ZNF235, MEF2B, SRL, CPEB1, SMPD2, HLA-DMB,
MND1, DCX, P2RY14, APBB1, SCRN1, LHFPL2, PTGES3, PLXNC1, CDON, TRIM27, JPH1, STARD13, PURB, ASAH2, EBI3, MASTL, EXOC6, SSH3, NDUFB3, TCEAL8, SPHK2, B3GNT5, GFPT2, ECHDC3, VAMP4,
ALPK2, MED13, EML3, ASB13, BMP8B, SOX13, RAB12, RCBTB2, CELF5, RCL1, RNF213, SOX5, TANC1, ING3, PCBP2, ZMPSTE24, ABHD11, DDX3Y, RAG1, CPEB4, YBX3, SLC4A7, F12, CKLF, POLE,
TRAF5, GPLD1, AACS, GOLGA4, MYBL1, CRYM, TNIK, BZW1, YAP1, PYGL, RNF170, FUT2, DCTN6, CALR3, PCDH10, TMEM134, COQ4, POU2AF1, CST8, MORC4, TRDMT1, DMTN, ARHGEF9, DAZAP1, SCLT1,
TCF15, PSTPIP1, IRX2, PITX3, UBE2Q1, ATOH8, SLC44A3, TCFL5, PFDN4, HAUS8, SLC30A9, AVEN, ECEL1, SERPINA11, FGD6, CD7, KHDRBS3, TENT4A, CCDC91, SLC9A8, MPPED2, STRN4, TBC1D7, GATA5, OTUD5,
PUS10, ADPRS, CAPN5, PDK2, NOCT, ENPP1, TXNRD2, MLXIPL, CBX3, SLC6A12, SDHB, CSTF3, MOGAT1, YARS1, MYO6, CYP39A1, RAB3D, FKBP14, FANCL, GNS, RPL7A, SI, EPHA7, MXRA8, FBXL20,
AP2B1, CBX1, HNRNPC, METRN, PIK3IP1, RSL1D1, ARHGAP24, PLOD1, DDX39B, CCNI, COPB2, TFCP2L1, GIT2, HRG, EVI5, RASSF5, S100A3, B3GALNT1, DNAJC1, GYPA, OSBPL3, OSR2, EFNA5, TNRC6B, AP2M1,
BICD1, NPHP4, FYB1, CERT1, B4GALT6, C1QTNF4, SLC12A7, CCR9, PHTF2, SMPX, LDB3, CAPN6, POLG2, NPHS1, EDN3, TDO2, CYB5B, CXCR2, FAM234B, SLC37A4, HPGDS, NEIL3, APOC2, PTPN3, PRKAR1A,
RARRES2, PLXNA2, ADHFE1, H1-10, APOL1, SLC19A3, RPL36A, RAB34, COMMD1, CWC27, HBG2, DENND2C, ELAC2, POLR3E, BRWD3, C11orf96, ACSF2, DENND4A, HSPB9, MYOZ2, PIEZO1, IBTK, AFF1, MCOLN3, HMGN5,
SYNGR3, MTERF3, G3BP2, NETO1, MIR222, DPF1, STAM, MRPL3, ABHD15, RNF186, VWA5A, VGLL4, FKBPL, TCOF1, ADRA2B, SULT1D1P, RTN1, CRADD, GFM1, AGXT2, SCAF11, KCNJ16, ITPK1, TMEM45B, AGPAT4,
KIF18B, INPP5D, ANXA8, RBP7, ASGR2, LPGAT1, CHGB, PJA2, RAP2B, TPST1, BACE2, TINAGL1, SARAF, MYO7A, COL4A5, RALGPS2, NKX2-5, TLE3, SLC25A19, RAB11B, ZIC1, CYB561, TLR5, BAZ2B, TIMM13,
SPRR3, HS6ST3, EIF1B, MRPL47, PCIF1, ADIRF, TIMM50, PADI1, STAP1, WDR86, H2BC1, GPIHBP1, COLGALT2, FLT3LG, ETAA1, CCL22, SSR3, IL2RG, FTCD, CDC7, PSPH, SFTPA1, USP2, VPS13A, ADAM12,
TESC, ACTN2, EEIG1, FLRT3, TLE5, MYADM, AEBP1, DAPK2, ATOSA, GNG7, ZFR, RTP4, ETV1, CDR2, RUVBL2, IGF2BP3, CACNB3, H2BC12, ARSB, TAOK3, PKMYT1, TAOK1, PRKAG2, NKX2-1, RPS13,
RRAGC, SLC25A15, PIK3C3, ANO1, CNP, FZR1, UBE2D3, CLEC7A, TCN2, TNFSF4, GNG11, CX3CR1, PTGFR, ARHGAP11A, NUDT7, KDM3A, MSX2, F11R, C8G, DDX25, IMMP2L, ISL1, NSD3, PTRH2, ISY1,
SWAP70, AMMECR1L, BFAR, LRRC47, PHC2, NEK9, CMTM8, VAPA, IRF2BPL, HECW2, ADM2, TICAM2, AGPAT1, SMG1, AMDHD2, GPR17, GPR176, POGLUT2, DEF6, HOXB2, SNRNP70, SENP7, CYSTM1, COQ2, TDRD3,
HDHD2, MYOM2, SIRT7, SNX8, NOL6, KRCC1, SLC25A47, DEGS2, HUWE1, PKP1, CCNB1IP1, ZBTB2, TUT7, SIX5, GJA3, SNRPF, HYI, RNASEH1, HMCN1, KCNG1, C1QTNF6, XRN2, MTMR11, ST3GAL3, PPM1J,
RPL29, GPRASP3, MELTF, TMEM106A, C1GALT1, TUBGCP3, MRTFB, LAMP2, C5, HTR1B, SKIL, CNTF, ATP5F1E, LAMP1, IL10RB, DPYSL3, NISCH, H4C16, CACNA1A, ALS2, AZGP1, HAGH, SAMD4A, GABBR1, ADIPOR1,
SLC38A3, CHSY1, SERPINA5, WFDC1, CCL24, ONECUT1, NDC1, ABHD6, BLVRA, NIPSNAP1, PEG3, SP5, NAA15, PATJ, DOCK4, EFNA3, HSD3B7, SGPP1, SEPTIN4, GASK1B, GTF3C2, PPP2R5E, CUL1, TIFA, TRIOBP,
KCND3, SEM1, SYT8, LINC00312, FOXJ2, MIR223, TPK1, TXK, KAT8, GBF1, TNKS, HES4, ISM1, MIRLET7E, MIR143, SNORD22, SAMD12, PAN3, KLHL18, EDC3, CYS1, TMEM150C, SLC27A6, INPP5K, DHX38,
SUMF2, TMEM9B, L1TD1, KLHDC7A, ADPGK, PHAX, MTCH1, WNT3, KLHL12, CYTH1, HOXA4, PPHLN1, RFLNB, ERCC8, TREH, ATAD1, PRSS1, CEP350, CERS6, MAN1A1, UTP3, CNPY2, RABGAP1, RREB1, UBE2D1,
KCNC1, RASGEF1B, PDCD1, MAEA, TRPM2, GALNT18, FER, RNF149, FAM171B, SLFN5, CYRIA, RRP15, AGFG2, DLX4, NRBF2, MRPL50, KLRK1, PLAGL2, NSMAF, CPPED1, PIGC, MICAL1, RRAGA, MBD6, NPNT,
RABEP1, OBP2A, PPM1M, MSH5, GDF3, NTM, HADHB, PRKN, VGF, PLOD3, MRPS6, AFF4, DPYSL4, TTN, PPP3R1, ALDH9A1, RPN2, GBP1, UGT2B15, KDM1A, BEX2, SLC17A7, PPT1, PPAN, RGS8

Link: http://ctdbase.org/detail.go?type=disease&acc=MESH:D009369
